# permanent neonatal diabetes mellitus

Organism: Homo sapiens
Source: Alliance of Genome Resources disease annotations
Evidence codes: IAGP association of genotype and phenotype; IEA electronic annotation

A neonatal diabetes that has material basis in homozygous mutation in the glucokinase gene (GCK), heterozygous mutation in the KCNJ11 and INS genes, or by heterozygous or homozygous mutation in the ABCC8 gene.

Associated genes (5):
- ABCC8 (ATP binding cassette subfamily C member 8): implicated, IAGP
- GCK (glucokinase): implicated, IAGP
- INS (insulin): implicated via orthology, IEA based on Ins2 (Mmu) | implicated, IAGP
- KCNJ11 (potassium inwardly rectifying channel subfamily J member 11): implicated, IAGP PMID:16670688; IAGP PMID:15115830; IAGP | implicated via orthology, IEA based on Kcnj11 (Mmu)
- PTF1A (pancreas associated transcription factor 1a): implicated, IAGP

Identifier: DOID:0060639
Synonyms: PDMI; permanent diabetes mellitus, of infancy; permanent neonatal diabetes mellitus (PNDM); PNDM
Parent terms: is a autosomal dominant disease; is a autosomal recessive disease; is a neonatal diabetes mellitus
